Gene set: GOBP_NEGATIVE_REGULATION_OF_CYTOPLASMIC_PATTERN_RECOGNITION_RECEPTOR_SIGNALING_PATHWAY
Species: Mus musculus
Database: MSigDB 2026.2.Mm, GO biological process
Description: negative regulation of cytoplasmic pattern recognition receptor signaling pathway
Exact source: GO:0039532

Members (72):
Rnf125, Gramd4, Parp1, Tspan6, Pcbp2, Csnk1a1, Nlrc3, Nploc4, C1qbp, Lamp2, Trex1, Ppp6c, Cgas, Dhx58, Akt1, Tkfc, Irgm2, Trem2, Trim31, Tnfaip3, Smpdl3a, Irgm1, Zdhhc18, Cptp, Rab7b,
Sirt2, Nlrx1, Spsb3, Hspa8, Prmt5, Usp18, Rnf39, Sec14l1, Prkdc, Znfx1, Gpatch3, Trim11, Peli2, Zdhhc12, Abhd17a, Pld4, Ppt1, Ptprs, Banf1, Ifi207, Fbxl2, Cul5, Riok3, Ubqln1, Znrf4,
Lyplal1, Abhd8, Ufd1, Aars2, Ogt, Itch, Mefv, Ptpn22, Rnf170, Fam120a, Igtp, Trim30a, Marchf5, Pld3, Aurkb, Tarbp2, Enpp3, Trim65, Rictor, Tax1bp1, F2rl1, Erbin
